GO term: efflux transmembrane transporter activity
Species: Drosophila melanogaster
Database: Gene Ontology annotations
Description: Enables the transfer of a specific substance or related group of substances from the inside of the cell to the outside of the cell across a membrane.
Identifier: GO:0015562
Synonyms: efflux permease activity; efflux transporter activity
Parent terms: is a transmembrane transporter activity
Child terms with annotated genes: monoatomic cation efflux transmembrane transporter activity (3)
Aspect: molecular function
Evidence codes: IBA biological aspect of ancestor; IDA direct assay; ISS sequence or structural similarity

Genes annotated directly (5):
- Mdr65 (Multi drug resistance 65): enables, IDA PMID:19295159
- CG10226 (uncharacterized protein): enables, ISS
- l(2)03659 (lethal (2) 03659): enables, IDA PMID:28176814
- Mdr49 (Multi drug resistance 49): enables, ISS
- Mdr50 (Multi drug resistance 50): enables, ISS

Genes annotated directly: enables, IBA (4):
CG10481, CG2901, CG7536, PXo

Further genes annotated to more specific terms (3):
ZnT35C ZnT63C ZnT77C
